Organism: Homo sapiens
Source: Harmonizome dataset CCLE Cell Line Gene Mutation Profiles
Set type: cell line
Association: gene-cell line associations by mutation of gene in cell line
Measurement: gene mutation by hybrid capture sequencing

Genes (88):
ABCA3 ADAM28 ADCK1 ADGRG4 AKAP12 ALPK1 ALS2 ARID1A ASPH ATP8B1 AURKC CACNB2 CARD9 CDKN2C CEP43 CHN1 CHRNA5 CLTCL1 CSMD3 CTBP2 CYLD DGKB DPYD DST DYRK1A
EGF EPHA6 ERN2 ETV1 FAAP20 FLI1 FLNB FN1 GRIA3 GUCY2C HERC2 HIF1A HNF1A HOXC13 HSPA4 ILK ITPR2 KAT6B KMT2C LASP1 LATS2 LRP1 MAP3K1 MAP3K14 MAPK14
MAPKAPK3 MCL1 MECOM MED13L MMP8 MST1R MTCL1 MYLK NCAM1 NCOA3 NCOA4 NEK10 NIPBL NOTCH1 NPM1 NPR1 NPRL2 NR1H2 PAX3 PCM1 PDE4DIP PGR PIK3C2G PRKDC PTPRU
RAG1 RECQL4 RPS6KL1 STAT5A STK31 TAOK3 TP53 TP63 TRIM33 TRPS1 TTN VEGFC VPS13B

Set: SNU216
Gastric cancer cell line. (BRENDA Tissue and Enzyme Source Ontology, BTO_0004988)
